Organism: Caenorhabditis elegans
Source: Gene Ontology annotations
Aspect: biological process
Evidence codes: IEA electronic annotation; IMP mutant phenotype

Genes annotated directly (2):
- let-92 (Serine/threonine-protein phosphatase 2A catalytic subunit): involved in, IMP PMID:17218259
- lis-1 (Lissencephaly-1 homolog): involved in, IEA

Further genes annotated to more specific terms (1):
nud-2

GO term: centrosome separation
The process in which duplicated centrosome components move away from each other. The centriole pair within each centrosome becomes part of a separate microtubule organizing center that nucleates a radial array of microtubules called an aster. The two asters move to opposite sides of the nucleus to form the two poles of the mitotic spindle.
Identifier: GO:0051299
Parent terms: is a cell cycle process; part of centrosome cycle
Child terms with annotated genes: mitotic centrosome separation (2)
